microtubule-based process
Mus musculus, Gene Ontology annotations

Any cellular process that depends upon or alters the microtubule cytoskeleton, that part of the cytoskeleton comprising microtubules and their associated proteins.

Identifier: GO:0007017
Parent terms: is a cellular process
Child terms with annotated genes: microtubule cytoskeleton organization (617); microtubule-based movement (521); microtubule organizing center organization (108); spindle elongation (11); spindle midzone assembly (12); microtubule-based peroxisome localization (2)
Aspect: biological process
Further genes annotated only to more specific terms: 935
Evidence codes: IBA biological aspect of ancestor; IDA direct assay; IEA electronic annotation; IMP mutant phenotype; IPI physical interaction; ISO sequence orthology; ISS sequence or structural similarity; NAS non-traceable author statement; TAS traceable author statement

Genes annotated directly (15):
- Tubb1 (tubulin, beta 1 class VI): acts upstream of or within, IDA PMID:15121885 | involved in, IEA
- Pafah1b1 (platelet-activating factor acetylhydrolase, isoform 1b, subunit 1): involved in, IEA; ISO
- Tubb5 (tubulin, beta 5 class I): acts upstream of or within, IDA PMID:15121885 | involved in, NAS PMID:3782288; IEA
- Kif5b (kinesin family member 5B): acts upstream of or within, TAS PMID:11486041
- Kifc3 (kinesin family member C3): acts upstream of or within, IDA PMID:12135985 | involved in, IBA
- Dctn3 (dynactin 3): acts upstream of or within, IDA PMID:9786090
- Lyst (lysosomal trafficking regulator): acts upstream of or within, IMP PMID:187062
- Cryaa (crystallin, alpha A): acts upstream of or within, IMP PMID:12584250
- Tubb2b (tubulin, beta 2B class IIB): involved in, IEA; ISS; ISO
- Tubb4b (tubulin, beta 4B class IVB): involved in, NAS PMID:3782288; IEA
- Kifap3 (kinesin-associated protein 3): involved in, IPI with Kif3a PMID:8710890; IPI with Kif3b PMID:8710890
- Map1b (microtubule-associated protein 1B): acts upstream of or within, TAS PMID:11581286
- Map3k11 (mitogen-activated protein kinase kinase kinase 11): involved in, IBA; ISO
- Xrn2 (5'-3' exoribonuclease 2): involved in, TAS PMID:7885830
- Kif17 (kinesin family member 17): acts upstream of or within, IDA PMID:10846156

Genes annotated directly: involved in, IEA (26):
- BC048507 (cDNA sequence BC048507)
- Dctn2 (dynactin 2)
- Dnah14 (dynein, axonemal, heavy chain 14)
- Dnah2 (dynein, axonemal, heavy chain 2)
- Dnajb13 (DnaJ heat shock protein family (Hsp40) member B13)
- Dnal4 (dynein, axonemal, light chain 4)
- Dynll1 (dynein light chain LC8-type 1)
- Dynll2 (dynein light chain LC8-type 2)
- Htt (huntingtin)
- Poc1b (POC1 centriolar protein B)
- Rsph1 (radial spoke head 1 homolog (Chlamydomonas))
- Stk36 (serine/threonine kinase 36)
- Tuba1a (tubulin, alpha 1A)
- Tuba1b (tubulin, alpha 1B)
- Tuba1c (tubulin, alpha 1C)
- Tuba4a (tubulin, alpha 4A)
- Tuba8 (tubulin, alpha 8)
- Tubal3 (tubulin, alpha-like 3)
- Tubb2a (tubulin, beta 2A class IIA)
- Tubb3 (tubulin, beta 3 class III)
- Tubb4a (tubulin, beta 4A class IVA)
- Tubb6 (tubulin, beta 6 class V)
- Tubd1 (tubulin, delta 1)
- Tube1 (tubulin, epsilon 1)
- Tubg1 (tubulin, gamma 1)
- Tubg2 (tubulin, gamma 2)
